Organism: Homo sapiens
Source: MSigDB 2026.2.Hs, Human Phenotype Ontology

Members (9):
- C1R (complement C1r)
- C1S (complement C1s)
- COL1A1 (collagen type I alpha 1 chain)
- COL5A1 (collagen type V alpha 1 chain)
- COL5A2 (collagen type V alpha 2 chain)
- DSPP (dentin sialophosphoprotein)
- FAM20A (FAM20A golgi associated secretory pathway pseudokinase)
- FGF3 (fibroblast growth factor 3)
- GALNT3 (polypeptide N-acetylgalactosaminyltransferase 3)

Gene set: HP_PULP_CALCIFICATION
Pulp calcification. Pulp calcifications may appear as punctate calcifications, irregular, roughly spherical mineralized masses in any part of the pulp. It may occur isolated or associated to calcifications elsewhere such as the carotid arteries and kidneys. The diagnosis pulp calcifications can be established using radiological studies. [https://orcid.org/0000-0002-9338-3017, PMID:31468724]
Exact source: HP:0003771
